Organism: Rattus norvegicus
Source: Gene Ontology annotations
Aspect: cellular component
Evidence codes: IBA biological aspect of ancestor; IEA electronic annotation; ISO sequence orthology; ISS sequence or structural similarity

Genes annotated directly (7):
- Ing5 (inhibitor of growth family, member 5): part of, IEA; ISO
- Brpf3 (bromodomain and PHD finger containing, 3): part of, IEA; ISO
- Kat6b (lysine acetyltransferase 6B): part of, IBA; IEA; ISO
- Brpf1 (bromodomain and PHD finger containing, 1): part of, IBA; IEA; ISO
- Kat6a (lysine acetyltransferase 6A): part of, ISS; IBA; IEA; ISO
- Meaf6 (MYST/Esa1-associated factor 6): part of, IEA; ISO
- Brd1 (bromodomain containing 1): part of, IBA; IEA; ISO

GO term: MOZ/MORF histone acetyltransferase complex
A histone acetyltransferase complex that has histone H3 acetyltransferase and coactivator activities. Subunits of the human complex include MYST3/MOZ, MYST4/MORF, ING5, EAF6 and one of BRPF1, BRD1/BRPF2 and BRPF3.
Identifier: GO:0070776
Parent terms: is a H3 histone acetyltransferase complex
